GO term: glycogen phosphorylase activity
Species: Escherichia coli K-12
Database: Gene Ontology annotations
Description: Catalysis of the reaction: glycogen + phosphate = maltodextrin + alpha-D-glucose 1-phosphate.
Identifier: GO:0008184
Parent terms: is a 1,4-alpha-oligoglucan phosphorylase activity
Aspect: molecular function
Evidence codes: IBA biological aspect of ancestor; IDA direct assay; IEA electronic annotation

Genes annotated directly (2):
- malP (maltodextrin phosphorylase): enables, IEA; IBA
- glgP (glycogen phosphorylase): enables, IDA PMID:3047129; IEA; IBA
